Organism: Rattus norvegicus
Source: Gene Ontology annotations
Aspect: biological process
Evidence codes: IEA electronic annotation; IMP mutant phenotype; ISO sequence orthology

Genes annotated directly (5):
- Chrm5 (cholinergic receptor, muscarinic 5): involved in, IMP PMID:2540186
- Mtmr3 (myotubularin related protein 3): involved in, ISO
- Mtmr2 (myotubularin related protein 2): involved in, IEA; ISO
- Mtmr1 (myotubularin related protein 1): involved in, ISO
- Mtmr9 (myotubularin related protein 9): involved in, ISO

GO term: regulation of phosphatidylinositol dephosphorylation
Any process that modulates the frequency, rate or extent of the chemical reaction involving the removal of one or more phosphate groups from a phosphatidylinositol.
Identifier: GO:0060304
Synonyms: regulation of phosphoinositide dephosphorylation
Parent terms: is a regulation of dephosphorylation; is a regulation of macromolecule metabolic process; is a regulation of phospholipid metabolic process
Regulates: regulates phosphatidylinositol dephosphorylation
